microRNA set: negative regulation of tau-protein kinase activity (GO:1902948)
Species: Homo sapiens
Database: miEAA, GO Annotations indirect mature

microRNAs (56):
- hsa-miR-100-5p
- hsa-miR-106a-5p
- hsa-miR-106b-5p
- hsa-miR-1178-5p
- hsa-miR-1182
- hsa-miR-1229-3p
- hsa-miR-1258
- hsa-miR-125a-5p
- hsa-miR-127-5p
- hsa-miR-130b-3p
- hsa-miR-132-3p
- hsa-miR-141-3p
- hsa-miR-149-5p
- hsa-miR-15a-5p
- hsa-miR-15b-5p
- hsa-miR-16-5p
- hsa-miR-17-5p
- hsa-miR-181a-5p
- hsa-miR-192-5p
- hsa-miR-20a-5p
- hsa-miR-20b-5p
- hsa-miR-21-5p
- hsa-miR-212-3p
- hsa-miR-215-5p
- hsa-miR-221-3p
- hsa-miR-23b-3p
- hsa-miR-24-3p
- hsa-miR-26a-5p
- hsa-miR-26b-5p
- hsa-miR-27a-3p
- hsa-miR-29b-3p
- hsa-miR-3152-3p
- hsa-miR-335-5p
- hsa-miR-3614-5p
- hsa-miR-3909
- hsa-miR-409-3p
- hsa-miR-4318
- hsa-miR-4325
- hsa-miR-450b-3p
- hsa-miR-4693-5p
- hsa-miR-494-3p
- hsa-miR-5089-5p
- hsa-miR-519a-3p
- hsa-miR-519b-3p
- hsa-miR-519c-3p
- hsa-miR-519d-3p
- hsa-miR-526b-3p
- hsa-miR-590-5p
- hsa-miR-6513-5p
- hsa-miR-6728-5p
- hsa-miR-675-5p
- hsa-miR-6852-3p
- hsa-miR-769-3p
- hsa-miR-892a
- hsa-miR-93-5p
- hsa-miR-99a-5p
